Organism: Homo sapiens
Source: Human Phenotype Ontology gene annotations

Genes with this phenotype in their diseases (2):
- ALX1 (ALX homeobox 1): Frontonasal dysplasia-severe microphthalmia-severe facial clefting syndrome (ORPHA:306542, frequent)
- ALX3 (ALX homeobox 3): frontorhiny (OMIM:136760)

Further genes annotated to more specific terms (8):
ITPR1, MYMK, MYMX, PLXND1, REV3L, SALL4, TBX3, TBX5

Phenotype: Pectoral muscle hypoplasia/aplasia
Identifier: HP:0005258
Synonyms: Small/absent pec muscle; Underdeveloped/absent pec muscle
Parent terms: is a Abnormality of the shoulder girdle musculature
Child terms with annotated genes: Pectoralis hypoplasia (2); Aplasia of the pectoralis major muscle (7)
